# abnormal pectoral girdle bone morphology

Organism: Mus musculus
Source: Mouse Genome Informatics, Mammalian Phenotype annotations of single-gene genotypes
Further genes annotated only to more specific terms: 302

any structural anomaly of the bones of the shoulder by which the limbs attach to the axial skeleton

Genes whose perturbation gives this phenotype (13):
- Atp7a (ATPase, copper transporting, alpha polypeptide): Atp7a<Mo-dp>/Y
- Cbfb (core binding factor beta): Cbfb<tm2.1Spe>/Cbfb<tm2.1Spe> PMID:16940420; Cbfb<tm1Spe>/Cbfb<tm2.1Spe> PMID:16940420
- stm (stumpy): stm/stm PMID:641946
- crf9: crf9/crf9 PMID:12955145
- tch (tich): tch/tch PMID:2040451
- Hoxb5 (homeobox B5): Hoxb5<tm1Mrc>/Hoxb5<tm1Mrc> PMID:7828847
- Pdgfra (platelet derived growth factor receptor, alpha polypeptide): Pdgfra<tm5Sor>/Pdgfra<tm5Sor> PMID:11782318
- Ccd (cleidocranial dysplasia): Ccd/Ccd<+> PMID:8270769
- Scube3 (signal peptide, CUB domain, EGF-like 3): Scube3<m1Mhda>/Scube3<m1Mhda> PMID:27815347
- Lmx1b (LIM homeobox transcription factor 1 beta): Lmx1b<tm1Rjo>/Lmx1b<tm1Rjo> PMID:9590288
- Alx1 (ALX homeobox 1): Alx1<tm1Crm>/Alx1<tm1Crm> PMID:15728667
- Hoxa4 (homeobox A4): Hoxa4<tm1Mrc>/Hoxa4<tm1Mrc> PMID:7918106
- Tbx15 (T-box 15): Tbx15<de-H>/Tbx15<de-H> PMID:15728667

Identifier: MP:0004508
Synonyms: abnormal shoulder bone morphology; abnormal shoulder girdle morphology
Parent terms: is a abnormal appendicular skeleton morphology
Child terms with annotated genes: abnormal scapula morphology (45); abnormal sternum morphology (264); abnormal clavicle morphology (34)
